microRNA set: erythrocyte development (GO:0048821)
Species: Rattus norvegicus
Database: miEAA, GO Annotations indirect mature

microRNAs (3):
rno-miR-1-3p, rno-miR-127-3p, rno-miR-133a-5p
